Organism: Rattus norvegicus
Source: miEAA, MNDR precursor

microRNAs (1):
rno-mir-195

microRNA set: Dementia vascular
